infantile muscular hypotonia
Homo sapiens, Harmonizome dataset HPO Gene-Disease Associations

Muscular hypotonia (abnormally low muscle tone) manifesting in infancy. (Human Phenotype Ontology, HP_0008947)

Link: http://compbio.charite.de/hpoweb/showterm?id=HP:0008947
Set type: phenotype
Association: gene-phenotype associations by mapping disease genes to disease phenotypes
Measurement: association by data aggregation

Genes (12):
- COL5A1 (collagen type V alpha 1 chain)
- ATRX (ATRX chromatin remodeler)
- FGFR3 (fibroblast growth factor receptor 3)
- TRPS1 (transcriptional repressor GATA binding 1)
- GAMT (guanidinoacetate N-methyltransferase)
- ITGA7 (integrin subunit alpha 7)
- COL5A2 (collagen type V alpha 2 chain)
- SUOX (sulfite oxidase)
- COL1A1 (collagen type I alpha 1 chain)
- PEX13 (peroxisomal biogenesis factor 13)
- HSD17B10 (hydroxysteroid 17-beta dehydrogenase 10)
- MECP2 (methyl-CpG binding protein 2)
